Organism: Homo sapiens
Source: Enrichr library ENCODE Histone Modifications 2015
Set type: genes marked by a histone modification in a cell type, from ChIP-seq
Resource: http://genome.ucsc.edu/ENCODE/downloads.html

Genes (2389):
MADD, NRN1L, DSCR9, SCARNA12, TMEM184C, SNORA61, TGFBRAP1, MOAP1, SRSF2, CLPTM1L, ZNF513, SNORA26, SNORD38A, MAML2, THOC6, NPFF, PDCD5, MRPL52, FAM120B, TBC1D17, LOC728758, SNORD36A, NUBPL, RPL10, ERLN,
SNORA2A, CPEB4, SLC30A9, YIPF2, ARHGEF11, IQCK, DUS3L, DBNL, POLR1C, PPIB, MIEN1, BFAR, MIDEAS, HNF1A, SC5D, SUMO4, TMA7, MIR3138, ATL1, TEX22, RPL7, SDF2L1, MIR4749, KHDC4, SLC25A37,
SNORD121A, FAM120C, NCR3LG1, APOB, IGFBP1, SNORD45B, ZNF550, SNORA49, SLC25A42, TFPT, PPIH, PPCS, SPRY1, SLC50A1, TSPYL1, TUSC2, SNORA70G, TET3, MIR3126, MIR103A2, MIR941-4, MIR141, SNORD30, SNORA52, RPL13,
ITPKA, SNORD12C, MIR4315-2, MIR624, TMEM177, UBQLN4, NEK3, MIR663B, LOC100288778, MYL12A, HLF, MIR4256, MIR23AHG, SRCAP, MITD1, CSAD, FAM89B, RPS26, MIR30C1, FABP1, MIR608, TSTD1, BACH1, TXN2, ECT2,
SPATA24, RPS9, ZNF614, FSBP, EXOC3L1, MCMBP, SOCS4, MIR595, SNORA23, OR1L6, NUFIP1, SNORD4A, MIR1972-2, BRICD5, CDH24, KPNA4, MAB21L2, PDXP, MIR4754, ITPR3, PIP5KL1, COPS6, POLE3, CDC34, C21orf91-OT1,
CSNK1G1, PABIR1, GZF1, RCCD1, SRSF1, ATG4B, MIR3145, PDHX, MIR663A, TMEM208, TCEAL8, SEMA6B, RPL13A, DYNLT2, CENPQ, VPS16, MDH2, PPM1H, EFNA1, LOC100289511, MIR2110, SUMO1, EEF2, DDX56, GRK2,
SNORD88C, PRDX5, GPC3, BTF3L4, TIMM13, MGRN1, AP3B1, MIR3648-1, SNORA50C, SNORD59A, MIR3605, ZNF322, GUSBP5, MIR4530, SH3TC1, UAP1L1, NPPA-AS1, PAQR7, LOC286367, MDM2, DDI2, RNH1, ZFP36, MIR647, EPM2AIP1,
SIRAL2, APOA1, KLC4, SNORA65, MIR3142, SNORD95, RPL28, PGPEP1, HMG20A, MRFAP1, DNALI1, HDAC2, SNORA5C, TSFM, PIAS2, CUL4A, SMG9, PPM1F, TAF6L, WWP1, UBB, TRAPPC2, CFAP61, SNORA62, LRRC24,
ERAL1, RPL14, SNORD4B, PTPRF, CLP1, MIR4758, IPPK, NUDT18, CYCSP52, SNORD68, ACLY, CCAR1, ST7-AS1, HSD11B2, ANAPC5, MIR597, PREB, AP3M1, LOC100293516, SLC25A36, REEP3, EIF1AD, YIPF5, KIF9-AS1, MRM2,
NOP9, PRPF38A, CA5BP1, CUZD1, NEK4, ACAA2, DCK, BCL10, DEPDC4, LOC728723, TMEM14B, APMAP, IL22RA1, ACBD6, SCARA3, GFI1, PARD3, MIR4308, DND1, RANBP10, EMG1, BTBD1, SSR4, SNORD10, MIR30B,
UBL4A, SLC25A46, HS6ST3, GRAMD1A, SNORD103B, SNORD36B, SNORA41, TMEM184B, RUFY3, COX8A, LRRD1, DHPS, LOC100271702, AMOTL2, TRMT10C, ADPGK, MIR637, MLX, SNORD65, ENC1, MTSS1, LOC100507246, SNORA32, MIR671, MIR3130-2,
PLEKHA3, MIR4315-1, TRAF3IP2-AS1, SLC16A1, MBD1, AP4M1, SHLD2, WWC2, ITPRIPL2, BGLAP, CFL1, NDUFS6, GP5, IMPDH2, PTBP1, UBIAD1, CHML, ATL2, PAK6, FUS, SNORD18C, SLC30A6, TAS2R20, MED11, MAOA,
SPHAR, SDCBP2, LHFPL2, EBLN2, FTX, ITGB1BP2, SNORD88B, LINC00261, DHRS4, RPA4, CAPZA1, COPG2, MIR4273, PIEZO1, HGD, PARP9, COPB1, ADH4, TTC21A, RPL32, THAP7, IL11RA, FZD5, PLEKHB2, FOXD2-AS1,
LOC100527964, MIR339, ARMC10, MIR4745, NMB, FAM47E, CES3, LRRC73, ATP13A1, SLC2A10, SDR39U1, CSTF3, MIR4721, PIAS4, SNORA7B, ADD1, ISYNA1, NXF1, GFM1, FRY, LOC100506472, FST, LOC100192204, EIF4A2, PPM1D,
NHLH1, LAS1L, YJU2, SNORD60, SLC67A1-AS, NEK9, LOC100133315, C19orf25, ARFRP1, CLSTN3, DEPDC7, DYRK1B, SLC25A21, RPSAP52, HK1, DMAC2, TXNRD3, MIR942, CATSPER2P1, ASGR2, PGM3, SLBP, SPHK2, MIR3194, HPRT1,
HOMEZ, PRMT7, TRIB3, PARVB, MAFF, FAM120A, HP, ARHGEF12, BET1, DGCR11, SNORD23, MIR583, CCDC85C, SLC25A16, PLEKHA1, MIR4701, ZNF300, DDIT4, NUDT17, TSPYL2, PAX4, PLEKHA2, MRPL36, MIR4292, TAF8,
SNORD96A, RPL22, RPSA, HAL, RXFP4, ZNF629, PHF3, HTT-AS, MIR19B1, TMOD4, LOC400236, SCARNA8, DCAF11, MIR636, C2orf76, BPIFB2, LRMDA, MIR1914, MIR590, MIR135A1, PHPT1, HNF1A-AS1, PARP3, DENND6A, LOC100131691,
UCHL5, GPALPP1, SEC14L1, SURF1, MIR3177, MIR3975, TMEM167A, TSLIG1, SNHG12, SNORA47, MAFA, RPS27, CDKN1B, MED4, SH2B2, METTL6, MGC12916, CENPS-CORT, MIR30E, PGAM1, MIR941-2, EIF1, FAM174C, MFAP3, AUP1,
FBXO2, CST3, UFM1, NUDT13, SRARP, NR2C2, OAZ3, MIR146A, IPO11, ERRFI1, SNHG1, DNAAF2, LOC100130705, SLC13A3, C1orf122, KDM6B, GET1, TMEM183BP, SEMA7A, TIMM10, UBE2S, FAU, SNORA59A, IPO9, SNORA80A,
RPS21, LOC100130581, ZNF34, C8orf33, PRMT5, RPL21, ARHGEF25, GNS, ANAPC4, IL1R1, TRNP1, CSTF2, ANKRD13D, LOC100630918, MIR1248, SNORA20, ADCY6, QARS, IPO7, FAF2, MIR1229, ACAD8, NPHP3-ACAD11, POP5, SNHG20,
RBAK-RBAKDN, SCARB1, LOC340037, MIR20A, SLC15A4, SPTBN5, ARHGEF2, DVL2, TFAM, SCARNA15, WDR25, SCARF1, MRPL12, FBXO22, FBXO22-AS1, B4GALT2, CCDC51, LOC100130348, SNORD29, EMP2, RPL37A, UFL1, DDX23, AMER1, EEF1A1, MIR26B,
IPO8, KRTCAP3, CATSPERT, MTG2, MTFP1, SNORA72, MIR3146, LOC100630923, GPN2, SNORD32A, CFAP251, ENDOG, NR1H2, INSIG2, TMED10P1, SMPD4, LOC145663, MIR3176, SARNP, LARP4, COPS2, SNORD12B, ATP5F1A, COPS9, PPME1,
PRR22, TONSL, MAFG, SLC4A7, SNORD57, COPS7B, GGNBP2, MIF4GD, SNORA28, BTAF1, MRPL9, ARFIP2, CCNDBP1, VAPA, ABT1, TESC, MIRLET7F1, ZSCAN12P1, RAB24, TFB2M, SRSF5, KRABD4, RPS12, RPL24, MPHOSPH9,
PPAN, ARHGEF17, SGPL1, TFE3, RAD23A, NRBP1, DEPDC1B, MIR93, RPS2, RAPGEFL1, RPL38, GGA3, DNTTIP2, PASK, MIR92A1, DISC2, BRD4, TIPARP, ITIH2, SNORA38, HIGD2A, HEXD, MIR4712, SNORD82, ALG2,
SUMO1P3, C1orf52, SLC25A45, PPIL6, KRCC1, MDP1, LCMT2, LOC730102, MAVS, SMC3, STAMBP, TPI1, SNORA3B, MTRF1, PTOV1, WFS1, ZFP36L2, ZNF609, PVRIG, ZRANB3, TPI1P3, IGF2BP2-AS1, PPID, LOC285033, DHFR,
RNF5P1, MIR3192, SLTM, LOC285419, SUPT16H, UCKL1-AS1, HACL2, ANKMY1, PTPRK, BDH1, FTSJ3, AAR2, DHRS4-AS1, MZF1, BRWD1, SCARNA27, FTCD, FADD, RPL41, TET1, PHLPP2, SCARNA16, RNF148, RPS8, OGFOD3,
PHB2, SLC12A6, SNHG8, TUBB1, CILP2, MIR4700, CEP104, MIR483, RPL18, MAF1, GPR21, CBFA2T2, CNPY2, SNORA17A, SART3, HSPE1-MOB4, RAD54L, MAP2K7, UBC, APEX1, PART1, SCARB2, MIR301A, RPS3A, MIR21,
NUP37, NLRC4, ARL5B, CASP2, SF1, LRRC4, LRRC1, BNIP3L, SMU1, SPATA18, SAT1, MSANTD3-TMEFF1, SNORD97, STX4, AURKAP1, FBRS, RPLP0, GET3, ZNF696, NDUFS3, NPLOC4, ADAMTS13, SYCP3, ENO2, BAZ1A,
NEK5, RNU5E-1, GIGYF1, MMP14, ATN1, PPM1G, SEC61B, LOC100288911, MIR548K, SMC4, RPL6, SNORD101, ADARB1, RPS10-NUDT3, C22orf15, GRPEL1, BBOF1, PRKCSH, ZRANB2, GFER, MIR3130-1, MAFK, SNORA4, DESI1, HHIPL2,
DROSHA, PPWD1, REEP4, MIR3064, METTL5, EXOSC8, WBP1, P4HB, GADD45B, FANCD2, GBA1, CNPPD1, SCN1B, PTPN2, LYSMD4, NGLY1, MIR1282, ZSCAN2, CALR, MIR1972-1, LINC03124, ECHDC2, ECHDC1, DEMA1, MIR4656,
NRBP2, SLC38A2, TAB3, MCM7, RBM3, ZSWIM8, H3C6, ZCCHC9, TMEM18, YIPF6, SNORA5A, MIR17, ACY1, KPNA2, MIR4473, NAGPA, SNORD66, SCN9A, IPMK, HSF2BP, PGBD1, KATNB1, ACO1, EXOC7, NUDCD3,
CERK, DMWD, NOC2L, RPL10A, DFFB, LOC728730, PPP1CA, TUBGCP3, NEK1, SMC6, ZW10, PPM1B, HIRA, LOC147804, SEC61G, UTP11, IKBKG, PLEKHB1, MIR4271, MIR3173, JDP2, FBLL1, SSH3, MIR4284, MIR106B,
ARHGEF3, ARHGEF16, MGC14436, HPN, ID1, SLED1, AMY2B, CBX2, SCARNA1, MIR365A, ZMYND19, SCMH1, SCARF2, BDP1, GTPBP6, SYT5, MIR33B, MIR4753, THAP7-AS1, IFT70B, PPIA, PTPRA, SNORD105, MIR1288, HYAL3,
HCFC1R1, LOC127841, MIR1238, NSMF, PFDN5, NRF1, ZNF512B, TSG101, TFPI, GPAA1, REPIN1, APOA2, MIR4676, ACTG1, TMEM183A, LOC100294362, NTPCR, LOC255512, IGBP1P1, ARMC5, LPIN2, ACAD11, PRMT2, ZMIZ2, ANGPTL1,
RSRC2, C22orf39, ORAI3, SNORA7A, DSTNP2, COPS4, FASTKD5, MBTPS2, SDHAP3, NEU4, ANGPTL6, MCM5, SNORA71A, RUSC1, DNAH3, DBI, JUND, TM6SF2, GAK, ADAR, HINT3, ATF5, ATF4, CYRIB, RPL34,
LZTR1, LOC730101, MIR4639, SNORD53, MIR4653, LARP7, PPIF, ECHS1, LYPLA2, SNORA64, NINJ1, ARF6, ARF5, EAF1, SNORA30, SLC52A2, CTNNBL1, CLOCK, IDH3B, ADM5, SNORA31, ORMDL1, PAWR, MIR4743, MIR4672,
PCED1A, SNORD83B, SNORA77, SNORA55, LOC100505716, SNORA59B, MAU2, CAMK2D, SNORD15B, DIO1, SNORA71B, RBM5-AS1, H3-3B, RALBP1, P2RY11, MIR103A1, USP21, HACD2, RRM1, PHB1, MIR328, RRM2, SNORD2, LOC100288637, MSMP,
LOC100506655, DEPDC1, CES2, AP5S1, SNRPG, TTC39B, SNORD21, MIR3178, GALNS, CCN1, NIF3L1, SNORA75, ZNF24, TIGD5, B3GNT1, MIR1976, MIR19A, ACKR2, CSNK1A1, TDP2, SLC7A6OS, SNORA15, MIR4707, INPP5K, AP2A2,
ERICH1, MIR4304, SNORA40, NFX1, RNF10, FNDC4, HIGD1B, MIR452, XPA, DELE1, SFXN1, SNORA74B, SYCE1L, SNORA16A, PBRM1, MDN1, NKX3-1, SNORD100, ZNF740, IRF3, MIR4784, NR1D2, VAV2, PRRT2, TIMMDC1,
SNORA27, COBLL1, SNORA70F, TYMSOS, SNORD9, MIR3175, SNHG32, TEX2, SNORD50A, MIR3944, CYB561D1, MEAF6, MIR30D, SPICE1, RPL37, TAOK2, FKBP1AP1, SNORD43, RPL23AP32, RPL17, MIRLET7G, ILF2, SNORD25, FBXO44, ZNF117,
FANK1, PLIN2, PIM3, PPIG, TMED9, ZBTB3, SNORD52, ORMDL2, GLUD1, METTL8, MRPL49, MRE11, LOC100506469, PTP4A3, DDX51, MIR4774, IFNGR1, CAMKK2, C14orf93, PRMT3, ICAM4, TIMM10B, SLC9A3-OT1, MRPS11, MPHOSPH10,
SNORD35A, MIR4655, PIGZ, MYC, RPL26, THAP5, MIR4461, FAN1, NOP56, MCEE, PPIEL, MIR1284, RPL5, ATF6, RPL29, ITPRIPL1, SNORD7, DCTPP1, POFUT2, ACAD9, MIR23A, IL6ST, KYAT1, ATG7, CCDC137,
BCL2L2-PABPN1, ANKRD2, SNORD1B, DANCR, SPATA21, PSME1, SIPA1L1, AJUBA, SYNGR4, ATF6B, ANKMY2, BNIPL, RAB3GAP1, ESYT1, USP6NL, CRYZ, SNORD102, SNORD28, MIR4657, NUBP2, SLU7, MRPL27, TRAPPC2L, PHF1, KPNA6,
TRAF7, SNHG9, RPL23AP64, TSPYL6, UBA6-DT, APOE, NDUFB4, SLC26A11, LOC100129427, MIR4482, SUMF2, YY2, SLC16A3, CATSPERQ, SNORA67, UBXN8, LOC100131067, MIRLET7I, SAP30L, FBXO41, LOC100129480, MYDGF, MIR3614, POMK, KLHL5,
MFSD11, SCRIB, PHF5A, MUTYH, AXIN1, PPM1K, SNORA56, ZNF281, GYS1, GYG1, TOR1A, SFXN4, AIFM2, MIR320A, NR0B2, RABGGTB, TMEM179B, PSMB6, MIR4288, MRPL46, HAUS4, HYCC2, GPT, TMEM184A, AP2M1,
RPS13, IRS1, VCP, KBTBD4, ACADM, STARD7, CANT1, HLA-E, ICE1, LOC100130197, ATP5IF1, PPAT, NSUN2, MED9, MIR634, COPB2, MIR3157, TXNDC12, CNOT2, MELK, TREX1, MIR3654, MED1, NR1H4, PLPP5,
DAZAP2, SNORD50B, LOC100130451, PPP6R3, NUDC, SHPRH, IGFLR1, RDH14, PLEKHA8, EIF4EBP3, BANF1, SAMD1, BRD9, MAEA, SCARNA5, GALR2, ZNF205-AS1, PIAS1, MRPL17, TFB1M, PABPC4, TADA3, SNX16, MALSU1, YTHDC2,
RRP36, NONO, GSTO2, DHRS1, ANGPTL7, MIR643, KAT14, ENO1, SNORD1C, C2orf68, ATP5PB, SDHAF2, NEURL2, SPATA2L, SH2D5, PSKH1, C9orf43, GCA, LOC284009, MRPS7, SNORA36A, RNU4ATAC, CDC42EP1, MIR26A2, MIR4517,
MIR3121, MIRLET7E, ARMC6, PIGC, AVPI1, PAPOLA, EEF1E1, FBXL9P, HIF1AN, SNORA21, MZT2A, MIR941-1, GNL3, BAX, SLC25A32, RBMY1A3P, TRPV1, LCOR, MIR3162, CHEK1, PLEKHA7, ANKRD30BL, GFM2, GPN3, HMCES,
TEFM, LOC100506963, SGSM3, PABIR2, PPP2R5C, PHOSPHO2, AARS2, PPA2, GSR, MIR3618, FPGS, CNOT12, PVR, MIR4723, LOC144438, NUDCD2, EXOSC6, FDX2, DENND10P1, NFYC, SNORD34, ACACA, BTBD7, RHOB, MIR2116,
GSDMB, SNORA10, NOXRED1, CHAF1A, ROCK1P1, ITGB1BP1, MAPRE1, RPL27, LOC100288846, TMED4, RPL27A, LOC100505624, MRFAP1L1, CPEB3, LOC100288842, PRAG1, ORMDL3, ERGIC3, ATG4D, SNORA53, MTRF1L, CYTH2, UGP2, VPS28, RPL36A,
ITPKC, SLC10A5, ACBD3, SNORD51, RPL36, MRPL20, LYPLA1, BTN2A3P, THOP1, PARP4, POLR2H, SLC4A2, MIR4748, VPS4A, CCDC125, PPP4R2, GNB3, MAML1, EEF1D, PTPRN2, ZSWIM1, MIR3128, PTTG1, PSPN, MIR4285,
LRRC3, RNU6ATAC, RO60, HDHD3, TRIM41, ARL4D, DLX6, SFXN2, ZNF496, MIR3941, SNORD72, MIRLET7D, RPL30, POP1, MIR4654, MIR1237, RSAD1, NELFB, MANBA, SNORD124, LSMEM2, LGR5, TTR, SNORA13, WDR97,
GP6, PSMB5, TSSC4, IFNGR2, MIR3942, HDAC3, TSPYL3, ZSCAN12, CHMP2A, SNORA44, SH3GLB1, INTS1, LOC646862, NRBF2, ORC3, MAT2A, PDIA3P1, SNORD38B, SAP30L-AS1, ERLEC1, RACK1, VPS18, TAF7, PRRC2C, TUBGCP4,
SLC3A2, GPX1, BUB1B, PDPK1, CTNNAL1, SMTN, SPSB2, SOX9, ZNF691, PLK3, NKIRAS1, LOC155060, GPRC5D, SLC38A6, SLC25A17, ANAPC2, SNORA63, AURKAIP1, ACOX2, TWF1, UBE2C, MIR3153, CCL20, POP7, MIR3187,
SNORD15A, AOC2, MIR3132, SNORD126, ATP5F1C, ENOSF1, SNORD61, ERMARD, ACAT2, RNF113B, NAA80, SAMD4A, APOH, SNORD138, SPOUT1, OVCA2, COQ8B, SNORD86, SP140L, RBM42, HTRA2, CDK5R1, SNORD58B, TMEM132A, SLC25A11,
PDF, SEPHS2, ZNF511, MIRLET7A1, PRRC2B, PPP1R37, ATRX, MUM1, SLC25A23, CPT1B, MEST, LOC100507589, SNORA2C, ANGPTL3, LOC100132273, SH3GL1, COL10A1, SNORD46, PARL, TBCB, GLS, MIR150, MIR3122, LOC100128071, ATP5MF-PTCD1,
TAF9B, EME1, DIP2C-AS1, MIA2, SNORD19, SNORD48, NUTF2, CD2BP2, MEA1, THG1L, BCL2L2, SMG7, XRCC6, MYRF, TMEM170A, SNORA68, KPNB1, RAB3GAP2, MGAT5, LINC00273, FCHSD1, MIR3170, SNORD73A, MMUT, ABCB10,
RTL8C, ZFY, WWOX, SERPINE1, ADH5, MIR302A, SNORD58A, AP3M2, CACUL1, SECISBP2, SLC35A2, SCARNA6, RNF181, TICAM2, DBIL5P2, NFU1, LSM14A, SNORD33, C10orf95, YJEFN3, OXA1L, ELMO3, PARP2, LOC100129917, MIR103B2,
SNORA71D, ORM2, ORC1, TRMT112, SRXN1, DHX9, SNORA6, MPST, HINT2, E2F4, KRT8, MIR130B, IRF2BP2, RPLP1, LYSET, EXOC3L4, MGC16275, ANTXR2, VRK2, ULK3, TM4SF5, KPNA5, LOC100505815, KBTBD6, AMMECR1L,
SLC30A7, ZFPL1, CEP43, TIMCC, MIR3939, SNORD56, ADIG, BAHD1, FAM111B, LOC285456, LOC100506939, SHARPIN, FLJ21408, KANSL2, TBL1X, RAD51AP1, UNC45A, SNORA11, IFRD2, SNORA48, YIPF4, LTV1, VAT1, POLD2, RABGGTA,
NDUFA6, MIR3687, MIR3191, SLC30A5, GDF15, MIR4695, HP1BP3, SNORD88A, HEMK2, TCF20, MIS12, KLHL9, LAG3, RPL31, NR2C2AP, RPL19P12, MCM2, DLG4, PTPRCAP, PPP1R35, ACOT13, FCHSD2, BORCS7, SELENOH, PCGF1,
SLC25A40, SNORD35B, LOC401431, SNORA54, MIR22, MIR1234, PARD6B, RARS2, SNORD139, PTPN3, GET4, DRC10, ZNF503-AS2, COX5B, LOC100653515, RPS5, ZMYND10, MIR7-1, GMPPB, RMDN3, ANKRD18A, NEK6, WDR82, TMEM150A, PLEKHA5,
PARN, KIF7, TNFRSF6B, PNN, PIP5K1B, LOC401320, HGS, NUDT21, GMEB2, CUL9, MIR4305, NOP16, OFD1, PYCR1, MYNN, MIR3926-1, ETFB, TRIM71, BOLA3-DT, LOC100128398, TRIM65, MIR4295, ACAP3, PODNL1, GK5,
MBTPS1, MIR302C, FBLN1, CSTF1, YTHDC1, OSBPL7, MKI67, ARMCX3, SNORA17B, TYW3, SNORD90, RPUSD4, PAF1, MDH1B, FAF1, TOMM6, FAM32A, B3GALT4, MIR4531, TMEM41A, ARHGEF39, NOP10, ANAPC1, SRY, SNORD24,
SLC25A34, WNK4, PAK2, MIR3115, MIR2467, LNP1, TAF10, UBA52, ATG3, HMGN4, CNTF, AKR1A1, ZNF768, EPN1, CDK9, PIBF1, IL4I1, RPL39, TRMT5, MCF2L, ACP2, YBEY, SNORA71C, SMC2, DNPEP,
RUSC1-AS1, SNORD18B, GABPB1-IT1, MIR1469, PHYHIPL, SNORD87, COX7C, MIR3193, LOC100506190, ARHGEF1, CASC3, TNIP1, IER3IP1, SH2B1, MRPL55, DUSP3, MIR320E, SNORA37, MIR939, SGTA, TIMM21, SNORA58, MIR4800, LOC100130522, PSMD8,
NEU1, SNORD27, RBP4, SLC25A30, GLB1L, BABAM1, TOMM5, MIS18BP1, ZNF446, KPNA3, SLC25A38, GFPT1, TUBB2A, CCNL2, QTGAL, LOC339803, FAM216A, KIF9, LOC100129726, SP4, YY1AP1, ASNSD1, MLF2, SPATS2L, PHRF1,
TPST1, SNORD91B, MIR941-3, CCT5, TUBGCP6, LOC283624, SUPT20H, SWSAP1, TFIP11, INTS15, ACADSB, COQ8A, MIR491, MCCD1, NFS1, SNORA16B, TOE1, ZNF189, CROCCP2, TM2D1, ZNF689, MIR103B1, SCARNA18, MIR200C, SNORD105B,
SNORD119, CDK4, MIR3124, LOC100271836, STRIP1, SPATA13, SPMIP5, HIGD1A, APRT, ZNHIT2, SNORD54, MIR34A, DUSP1, SYNE3, ADSL, SMUG1, SLC16A4, PLEKHG4, MIR5047, ENSA, MIR4269, FAM117A, SNORA51, RBP5, VRK3,
SOCS1, PMS2CL, TRIM56, ZCCHC4, NR2F2, HK2, RPL12, TM2D2, SNORD49B, PLEKHA6, MIR559, KAT5, GPLD1, SPATA17, SEPTIN8, REEP2, LYSMD1, C20orf204, SLC25A1, ACKR4, ECH1, PPIE, RING1, VASP, CAMKMT,
ACACB, TDP1, MKNK2, AEBP2, MIR324, TMEM147, CCDC142, FASTKD1, SNORD1A, NEU3, PSPH, SOD2, HSPA8, PIM1, CNKSR3, COPS3, GEN1, B9D1, CFAP141, SNORA22, NUDT16, SMG5, LOC100506548, SNORD91A, FXN,
MIR3165, ARHGEF40, SNORD99, YTHDF1, RPS15A, SAAL1, LOC100335030, EEF1B2, MIR553, DDAH2, COX20, PTPN9, RPL35, MIR3926-2, SLC2A4RG, PIP5K1A, MIR4658, MDM4, ARHGDIG, CFL2, RPS10, OSGEP, KRT18, MIR101-2, NUBP1,
FERRY3, GGN, ZSCAN29, KRT10-AS1, FASTKD3, FECH, GLYR1, ZNF713, NUDT15, GHRLOS, SNORD37, CIAO1, ACTL10, NR3C1, RFX7, ACP1, MIR3074, IFFO2, YIPF1, AKR1C1, MIR4261, HS3ST3B1, MIR451B, SYPL1, AP5B1,
POP4, ZNF875, PARD6A, ITPR2, SNORA66, MIR578, COX7A1, SNORA25, KYAT3, MAL2, LOC284801, SNORD58C, DSE, ARPC4-TTLL3, SETD1A, FNDC5, RUSF1, RPS16, RPL19, SNORA2B, ABHD17B, MMS19, SNORA50A, MRPL2, RBM8A,
SLC25A14, ATP5MC3, SH3GL1P2, SCNN1D, CYC1, ZRSR2, MIR1276, ID2, TRIM37, BTF3, LOC100129518, NEK2, MAPDA, ANP32E, LOC100130557, SNORD117, SART1, XPC, RPL36A-HNRNPH2, DYNLL2, SNORD26, GPS2, MST1P2, RNU5D-1, SNORD16,
LOC728819, MAOB, SNORD49A, ATG9A, RPS19, GGH, DNAJB9, PPT1, COPS5, MIR3189, SYNGR2, LNX2, SNORD55, PBLD, NKRF, SMG6, LRP10, YPEL3, HDAC6, MIR877, AP3S2, MIR4458, ITGA10, SAC3D1, MIR25,
PARK7, RPS15, MIR4263, TNFRSF12A, HDAC5, UBN1, ZNF407, ZFYVE21, HSBP1, RPL15, DIS3, MIR1249, SNORD31, SNORA74A, ADCK2, EGLN2, OXLD1, COPE, UBE2V1, VAMP2, DXO, CPEB2, UGDH, CCT6A, ASMTL-AS1,
MIR505, SLC35A5, ATIC, IDI1, MUL1, SNORD41, HINFP, PSMC4, UTP25, SNORA46, SNORA24, SPHK1, MIR3190, EARS2, NFYA, LOC641367, PRDX2, ALG5, SUGP2, HDAC4, RPL11, RALGPS2, PTPN1, COA3, PTCHD4,
TOR1AIP1, MIR4762, SNORA69, PAR1, PRMT1, MIR18A, LYSMD3, SCARNA7, ACP6, MIR4732, HES1, SASS6, CD24, SREBF1, ZNF606, MIR302D, MIR4711, NR2C1, OR2A4, HS6ST1, NPPA, LOC283663, TTC41P, XBP1, CDCA5,
MIR3127, NUCLEOLIN, IQCC, EEPD1, TST, PGBD3, RELA, LOC100306951, SNRNP200, DSCC1, ADNP, RPL8, ATP5MGL, SNORA80E, STK16, DHX8, CD68, CNTD1, BRMS1L, TTC21B, VAPB, FKBP11, MIR4513, MARS1, MIR144,
MIR4326, UTP14C, SPATA25, RPL18A, GLYATL3, TUBGCP5, FASTKD2, PROSER2, GAS8-AS1, SNX33, ZSCAN16, RPL7A, ACADVL, NDUFAF5, LOC388796, DHCR7, TTC23L, LONRF3, SOCS5, MIR367, MIR1322, SNORA70, SMIM26, HSH2D, TCF25,
KRABD2, ZSCAN25, MGC15885, KLRA1P, ATP8B2, NOP53, AIFM1, ZNF747, SAXO6, LSM14B, ENY2, SP1, NEMF, FCER1G, TUBA1B, NUDCD1, TCEAL1, CYP26C1, PDRG1, RSL24D1, SCD, ORC6, MEPCE, MIR451A, SNORA29,
LINC02210, ORAI2, SRD5A1, PIP4K2C, GCHFR, ELAC2, NFKB1, MIR4706, POT1, RPL13P5, DQX1, SNORA81, ARHGDIA, RPS7, NANP, SPTBN1, BTBD6, PRELID1, XRCC3, TAS2R14, HYOU1, FOS, PIAS3, ANKRD9, NR1H3,
CCNP, MIR1291, ATXN7L3, SNORD83A, BICRAL, SNORA79, ZBED10P, SLC25A33, ST7-AS2, MIR302B, SNORD42A, SLC33A2, BRI3, AXIN2, PAPOLG, TSSK4, TARDBP, IER3, TBC1D20, TSPAN31, DHRS2, PRR4, RETREG2, MIR4685, ZNF595,
PRSS53, POLR1H, DONSON, SLC38A3, SMG8, CMC4, RPL3, SRSF6, ACBD5, LARS2, SNORA84, MIR922, MCF2L-AS1, RPL23, RBM23, KIAA0930, ABHD16B, MIR3065, HUS1B, RPS4Y1, LOC148413, PNRC2, ODAD3, MAN1B1, LAMTOR5,
RPS11, LASP1, COPS8, MIR4426, CITED2, ZMAT2, RPS14, LOC100506314, SNORA71E, SLC25A5-AS1, ZNF217, CAAP1, STON2, SNORD110, DDOST, IPO4, SMIM15, FNDC9, MIR3658, BBIP1, DCXR, MIR4709, LINC00852, FN1, PYGO2,
YIPF3, ENDOV, CEP68, ACTB, TENT5A, TYRO3P, TTC31, ABHD11, RBMY2EP, DAPK3, MIR4765, MAP4, SNORD121B, GCNA, UBOX5, RPS20, NFYB, KLHL23, MIR1306, ZMIZ1, CDC6, EIF5, RIPK1, ADI1, NPEPL1,
BAZ2A, NOC4L, PHF23, SNORD12, ACAD10, ABCC10, PWAR5, RBMY2FP, LOC143666, PRXL2A, ATF2, CABLES1, CKMT2, CAMK2G, SAT2, OR1K1, HSCB, BAZ1B, TMEM127, PPM1M, TUBB4B, ZNF581, MIR4690, TOMM22, ASH2L,
MIR601, SETDB1, SNORA33, SH3GLB2, PPP1R15A, SIRAL1, ACAT1, CSNK1G3, ANP32A, ZFHX2, UBFD1, MIR3140, MTERF2, CSNK1G2, CER1, SH3BGRL3, POLR2I, ACADS, YOD1, PPOX, PARP1, MIR4667, FBXL6, FTH1, ARPP19,
BIN3-IT1, SLC25A44, GYG2, ZNF551, FTL, TNIP2, JTB, TXNL4B, BMP4, EXOSC2, YRDC, MED8, MON1B, PLPP3, ACTR5, CLDN15, BDH2, NAB2, SNORA5B, WRNIP1, ZNF654, NOL6, ACO2, MIR3184, AFMID,
SNORD22, SNORD36C, LOC439949, FGA, ZRANB1, PARPBP, JMJD8, ZNF224, REEP5, CERS4, WDSUB1, BCKDK, MIR4783, RLIM, MIR4647, MIR1224, ARPC4, SMC5, NFKBIA, MANF, OPA1, AKR7A2P1, RILP, TUBGCP2, C10orf88,
ANP32B, ITIH3, ATXN1, GABARAP, FBRSL1, MIR4699, GNG10, SNORD59B, SNORD20, CCN2, MLLT10P1, MIR3136, FSCN3, IQCE, RPL13AP5, ADSS2, MIR27A, ACBD4, TMEM223, TK1, PPAN-P2RY11, KCNJ14, MIR4730, UCKL1, ZNF718,
DENND10, MMADHC, LOC100289341, ADH6, OCIAD1, DNASE1L1, FUZ, ATP5MF, ANAPC7, ARMCX5, CAPZA2, SERPINA7, RPLP2, SLC25A15, SNORD69, LOC100507300, WARS1, GANAB, NR2F6, SNORD127, TINF2, DDX49, GPI, MVP, MIR301B,
FTO, IFFO1, SLC16A8, SNORD19B, FTSJ1, VMA22, QSER1, MIR4449, ACOX3, MIR4262, MIR1292, LOC100130452, MIR24-2, LOC100287042, ZBED6, DENND4B, TM2D3, MIR3620, AKIRIN1, RC3H1, MIR612, EIF4A1, DNAJB13, ZGPAT, ZNRF3,
SNORA38B, MIR3940, MIR555, SNORA60, TRIP13, LOC100379224, PUF60, TRAK1, EML4, EEF1AKMT1, MIR186, ZNF770, SNORA78

Gene list: H3K36me3 HepG2 hg19
